Phenotype: muscle cell of abdominal 6 lateral transverse muscle 3
Species: Drosophila melanogaster
Database: FlyBase phenotype annotations (phenotypic class, or the anatomical structure affected)
Description: Any muscle cell (FBbt:00005074) that is part of some abdominal 6 lateral transverse muscle 3 (FBbt:00058707).
Identifier: FBbt:00000903
Synonyms: A6 LT3 cell
Parent terms: is a muscle cell of A1-7 lateral transverse muscle 3; is a abdominal 6 lateral transverse muscle cell; part of abdominal 6 lateral transverse muscle 3

Genes whose perturbation gives this phenotype (5):
- insc (inscuteable): insc<8> PMID:9428422; insc<P8> PMID:7615665
- drl (derailed): drl<R343> PMID:8787750; drl<R300> PMID:8787750
- ap (apterous): ap<hs.PB> PMID:1524829; ap<P44> PMID:1524829
- pon (partner of numb): pon<P65> PMID:9790529
- Dr (Drop): Dr<Δ68> PMID:9486795
